Organism: Caenorhabditis elegans
Source: Alliance of Genome Resources curated wild-type expression (part 1 of 3)
Further genes annotated only to more specific terms: 340

Genes expressed here (1161):
- tag-180: (Nematoda Life Stage, in situ reporter) PMID:16838374
- srab-23: (Nematoda Life Stage, in situ reporter) PMID:15338614
- glb-12: (Nematoda Life Stage, in situ reporter) PMID:26621324; (Nematoda Life Stage, in situ reporter) PMID:18844991
- acl-8: (Nematoda Life Stage, in situ reporter) PMID:15338614
- Y54G11A.7: (Nematoda Life Stage, in situ reporter) PMID:15338614
- nhr-40 (Nuclear hormone receptor family member nhr-40): (Nematoda Life Stage, in situ reporter) PMID:16920335
- Y37E11B.5: (Nematoda Life Stage, in situ reporter) PMID:15338614
- srg-7: (Nematoda Life Stage, in situ reporter) PMID:15338614
- ttx-7: (Nematoda Life Stage, in situ reporter) PMID:17158747; (Nematoda Life Stage, in situ reporter) PMID:16480708
- ceh-44: (Nematoda Life Stage, in situ reporter) PMID:15338614; (Nematoda Life Stage, in situ reporter) PMID:17244357
- nprt-1: (Nematoda Life Stage, in situ reporter) PMID:15338614
- cnx-1: (Nematoda Life Stage, in situ reporter) PMID:15338614
- dgk-1: (Nematoda Life Stage, in situ reporter) PMID:15338614
- nekl-3: (Nematoda Life Stage, in situ reporter) PMID:15338614
- lip-1: (Nematoda Life Stage, in situ reporter) PMID:15338614
- daf-3: (Nematoda Life Stage, in situ reporter) PMID:9334330
- mtm-1: (Nematoda Life Stage, in situ reporter) PMID:21490059; (Nematoda Life Stage, in situ reporter) PMID:12788949
- nhr-80: (Nematoda Life Stage, in situ reporter) PMID:21423649
- glp-1: (Nematoda Life Stage, in situ reporter) PMID:23305862
- nex-4: (Nematoda Life Stage, in situ reporter) PMID:15338614
- C16C10.4: (Nematoda Life Stage, in situ reporter) PMID:15338614
- tag-196: (Nematoda Life Stage, in situ reporter) PMID:15338614
- mir-54: (Nematoda Life Stage, in situ reporter) PMID:18981266
- ins-22: (Nematoda Life Stage, in situ reporter) PMID:11274053
- osm-6: (Nematoda Life Stage, in situ reporter) PMID:22683808; (Nematoda Life Stage, in situ reporter) PMID:17244357
- rsp-8: (Nematoda Life Stage, in situ reporter) PMID:15338614
- maea-1: (Nematoda Life Stage, in situ reporter) PMID:15338614
- mfsd-6: (Nematoda Life Stage, in situ reporter) PMID:15338614; (Nematoda Life Stage, in situ reporter) PMID:26079877
- gakh-1: (Nematoda Life Stage, in situ reporter) PMID:16049479; (adult Ce, in situ reporter) PMID:29301909
- cye-1: (Nematoda Life Stage, in situ reporter) PMID:15338614
- srx-41: (Nematoda Life Stage, in situ reporter) PMID:17244357
- acr-16: (Nematoda Life Stage, in situ reporter) PMID:17081982
- glb-22 (GLOBIN domain-containing protein;Globin domain-containing protein): (Nematoda Life Stage, in situ reporter) PMID:18844991
- pxd-1: (Nematoda Life Stage, in situ reporter) PMID:34549172; (Nematoda Life Stage, in situ reporter) PMID:15338614
- gst-10: (Nematoda Life Stage, in situ reporter) PMID:15338614
- nca-2 (Ion transport domain-containing protein): (Nematoda Life Stage, in situ reporter) PMID:15338614; (Nematoda Life Stage, in situ reporter) PMID:17350263
- rpn-8: (Nematoda Life Stage, in situ reporter) PMID:15338614
- egl-2: (Nematoda Life Stage, in situ reporter) PMID:15338614
- srz-45: (Nematoda Life Stage, in situ reporter) PMID:15338614
- uggt-1: (Nematoda Life Stage, in situ reporter) PMID:22073243; (Nematoda Life Stage, in situ reporter) PMID:15338614
- vdac-1: (Nematoda Life Stage, in situ reporter) PMID:15338614
- dog-1: (Nematoda Life Stage, in situ reporter) PMID:15338614
- rpsa-1: (Nematoda Life Stage, in situ reporter) PMID:15338614
- rskn-2 (Putative ribosomal protein S6 kinase alpha-2;Ribosomal protein S6 kinase): (Nematoda Life Stage, in situ reporter) PMID:15338614
- tdp-1: (Nematoda Life Stage, in situ reporter) PMID:22792076
- F34H10.4: (Nematoda Life Stage, in situ reporter) PMID:15338614
- daf-41: (Nematoda Life Stage, in situ reporter) PMID:15338614; (Nematoda Life Stage, in situ reporter) PMID:21611156
- nhr-64 (Nuclear hormone receptor family member nhr-64): (Nematoda Life Stage, in situ reporter) PMID:14738886
- egl-6: (Nematoda Life Stage, in situ reporter) PMID:16480708
- raga-1: (adult Ce, in situ reporter) PMID:20523893
- rfip-1 (FIP-RBD domain-containing protein): (Nematoda Life Stage, in situ reporter) PMID:26539892
- C27F2.7: (Nematoda Life Stage, in situ reporter) PMID:24058822
- hex-1: (Nematoda Life Stage, in situ reporter) PMID:15338614
- erd-2.1: (Nematoda Life Stage, in situ reporter) PMID:15338614
- nssp-84: (Nematoda Life Stage, in situ reporter) PMID:18284693
- spin-1 (Major facilitator superfamily (MFS) profile domain-containing protein): (Nematoda Life Stage, in situ reporter) PMID:15338614
- tmed-4: (Nematoda Life Stage, in situ reporter) PMID:15338614
- jun-1: (Nematoda Life Stage, in situ reporter) PMID:23586691
- gem-1: (Nematoda Life Stage, in situ reporter) PMID:19087963
- rps-29: (Nematoda Life Stage, in situ reporter) PMID:15338614
- nhr-112: (Nematoda Life Stage, in situ reporter) PMID:15338614
- add-1: (Nematoda Life Stage, in situ reporter) PMID:15338614
- tomm-40: (Nematoda Life Stage, in situ reporter) PMID:15338614
- mec-8: (Nematoda Life Stage, in situ reporter) PMID:15338614; (Nematoda Life Stage, immunohistochemistry) PMID:12397108
- ift-81: (Nematoda Life Stage, in situ reporter) PMID:15338614
- rib-1: (Nematoda Life Stage, in situ reporter) PMID:28068429
- pdi-6: (Nematoda Life Stage, in situ reporter) PMID:15338614
- mod-1: (Nematoda Life Stage, in situ reporter) PMID:23023001; (Nematoda Life Stage, in situ reporter) PMID:22491324; 2 more
- eak-7 (MTOR-associated protein MEAK7): (Nematoda Life Stage, in situ reporter) PMID:15338614
- syf-3: (Nematoda Life Stage, in situ reporter) PMID:15338614
- cgef-1: (Nematoda Life Stage, in situ reporter) PMID:29515755
- baz-2: (Nematoda Life Stage, in situ reporter); (Nematoda Life Stage, in situ reporter) PMID:10850666
- pamn-1 (putative peptidylglycine alpha-hydroxylating monooxygenase): (Nematoda Life Stage, in situ reporter) PMID:15338614
- dsh-2: (Nematoda Life Stage, in situ reporter) PMID:15338614
- cah-2: (Nematoda Life Stage, in situ reporter) PMID:21435556
- pdk-1: (Nematoda Life Stage, in situ reporter) PMID:26842781; (Nematoda Life Stage, in situ reporter) PMID:10364160
- srab-10: (Nematoda Life Stage, in situ reporter) PMID:15338614
- ins-11: (Nematoda Life Stage, in situ reporter) PMID:23539137; (Nematoda Life Stage, in situ reporter) PMID:11274053
- bbs-5: (Nematoda Life Stage, in situ reporter) PMID:15338614; (Nematoda Life Stage, in situ reporter) PMID:22683808
- oig-2 (Ig-like domain-containing protein): (Nematoda Life Stage, in situ reporter) PMID:16458514
- gspd-1: (Nematoda Life Stage, in situ reporter) PMID:15338614
- bltp-2: (Nematoda Life Stage, in situ reporter) PMID:15338614
- avr-14: (Nematoda Life Stage, in situ reporter) PMID:26156999
- ceh-43: (Nematoda Life Stage, in situ reporter) PMID:17244357
- mir-234: (Nematoda Life Stage, in situ reporter) PMID:18981266
- nhr-54: (Nematoda Life Stage, in situ reporter) PMID:17244357
- ZC506.1: (Nematoda Life Stage, in situ reporter) PMID:15338614
- F08G12.1: (Nematoda Life Stage, in situ reporter) PMID:18284693; (Nematoda Life Stage, in situ reporter) PMID:17612406
- sea-1: (Nematoda Life Stage, in situ reporter) PMID:17244357
- C56G2.9: (Nematoda Life Stage, in situ reporter) PMID:15338614
- pat-12 (Protein pat-12): (Nematoda Life Stage, in situ reporter) PMID:21130760
- kcnl-1: (Nematoda Life Stage, expression assay) PMID:33536214
- exc-6: (Nematoda Life Stage, in situ reporter) PMID:15338614
- nhr-181: (Nematoda Life Stage, in situ reporter) PMID:17244357
- pptr-1: (Nematoda Life Stage, in situ reporter) PMID:15338614
- bug-1: (Nematoda Life Stage, in situ reporter) PMID:15338614
- srg-8 (Serpentine receptor class gamma-8): (Nematoda Life Stage, in situ reporter) PMID:15338614
- pam-1: (Nematoda Life Stage, in situ reporter) PMID:12930831
- figo-1: (Nematoda Life Stage, in situ reporter) PMID:16049479
- pgp-2 (ABC-type xenobiotic transporter): (Nematoda Life Stage, in situ reporter) PMID:15338614
- srd-4: (Nematoda Life Stage, in situ reporter) PMID:29293491
- gpa-7: (Nematoda Life Stage, in situ reporter) PMID:10192394; (Nematoda Life Stage, in situ reporter) PMID:15338614
- crh-2: (Nematoda Life Stage, in situ reporter) PMID:23586691; (Nematoda Life Stage, in situ reporter) PMID:15338614
- glb-30: (Nematoda Life Stage, in situ reporter) PMID:18844991
- mir-268: (Nematoda Life Stage, in situ reporter) PMID:18981266
- cpx-2 (ComPleXin (synaptic protein) homolog): (Nematoda Life Stage, in situ reporter) PMID:21215631
- nipi-3: (Nematoda Life Stage, in situ reporter) PMID:15338614
- T06G6.5: (Nematoda Life Stage, in situ reporter) PMID:17244357
- anat-1: (Nematoda Life Stage, in situ reporter) PMID:15338614
- C35E7.4: (Nematoda Life Stage, in situ reporter) PMID:16458514
- nhl-2: (Nematoda Life Stage, in situ reporter) PMID:15338614
- kin-18: (Nematoda Life Stage, in situ reporter) PMID:15338614
- madf-11: (Nematoda Life Stage, in situ reporter) PMID:18629017
- alg-2: (Nematoda Life Stage, in situ reporter) PMID:22448270
- djr-1.2: (Nematoda Life Stage, in situ reporter) PMID:15338614
- tmem-189: (Nematoda Life Stage, in situ reporter) PMID:15338614
- snb-1: (Nematoda Life Stage, in situ reporter) PMID:15338614
- tent-5: (Nematoda Life Stage, in situ reporter) PMID:15338614
- paqr-2: (Nematoda Life Stage, in situ reporter) PMID:15338614; (Nematoda Life Stage, in situ reporter) PMID:21712952
- gcy-28: (Nematoda Life Stage, in situ reporter) PMID:16547101
- cah-1: (Nematoda Life Stage, in situ reporter) PMID:21435556
- F47B10.3: (adult Ce, in situ reporter) PMID:20226563; (larva Ce, in situ reporter) PMID:20226563
- mgrn-1: (Nematoda Life Stage, in situ reporter) PMID:15338614
- mir-228: (Nematoda Life Stage, in situ reporter) PMID:18981266
- trp-2: (Nematoda Life Stage, in situ reporter) PMID:15338614
- ceh-81: (Nematoda Life Stage, in situ reporter) PMID:17244357
- spg-20: (Nematoda Life Stage, in situ reporter) PMID:15338614
- ddr-2: (Nematoda Life Stage, in situ reporter) PMID:23147028; (Nematoda Life Stage, in situ reporter) PMID:15338614
- cdc-73: (Nematoda Life Stage, in situ reporter) PMID:15338614
- dnj-11: (Nematoda Life Stage, in situ reporter) PMID:15338614
- tiam-1: (Nematoda Life Stage, in situ reporter) PMID:22570618
- ncam-1: (all stages Ce, expression assay) PMID:32632143
- sre-23 (Serpentine Receptor, class E (Epsilon)): (Nematoda Life Stage, in situ reporter) PMID:15338614
- phb-2: (Nematoda Life Stage, in situ reporter) PMID:15338614
- otub-1: (Nematoda Life Stage, in situ reporter) PMID:17612406; (Nematoda Life Stage, in situ reporter) PMID:21611156
- srh-79: (Nematoda Life Stage, in situ reporter) PMID:15338614
- cct-7: (Nematoda Life Stage, in situ reporter) PMID:15338614
- ins-3: (Nematoda Life Stage, in situ reporter) PMID:23539137; (Nematoda Life Stage, in situ reporter) PMID:11274053
- cex-1: (Nematoda Life Stage, in situ reporter) PMID:15338614; (Nematoda Life Stage, in situ reporter) PMID:16480708
- sra-10: (Nematoda Life Stage, in situ reporter) PMID:15338614
- unc-57 (Endophilin-A homolog): (Nematoda Life Stage, in situ reporter) PMID:15338614
- C03A3.2 (Transmembrane protein 104 homolog): (Nematoda Life Stage, in situ reporter) PMID:15338614
- ten-1: (Nematoda Life Stage, in situ reporter) PMID:15338614; (Nematoda Life Stage, in situ reporter) PMID:20497576
- sre-6 (Serpentine receptor class epsilon-6): (Nematoda Life Stage, in situ reporter) PMID:15338614
- npax-3: (Nematoda Life Stage, in situ reporter) PMID:17244357
- pak-2 (Serine/threonine-protein kinase pak-2): (Nematoda Life Stage, in situ reporter) PMID:15338614
- acr-14: (Nematoda Life Stage, in situ reporter) PMID:28317880
- mir-76: (Nematoda Life Stage, in situ reporter) PMID:18981266
- ins-26: (Nematoda Life Stage, in situ reporter) PMID:23539137
- rap-1: (Nematoda Life Stage, in situ reporter) PMID:15338614
- emre-1: (Nematoda Life Stage, in situ reporter) PMID:21611156; (Nematoda Life Stage, in situ reporter) PMID:15338614
- sra-23 (Serpentine receptor class alpha-23): (Nematoda Life Stage, in situ reporter) PMID:15338614
- pde-1: (Nematoda Life Stage, in situ reporter) PMID:15338614
- sdhb-1: (Nematoda Life Stage, in situ reporter) PMID:15338614
- sol-2: (Nematoda Life Stage, in situ reporter) PMID:22958824
- osm-12 (BBSome complex member bbs-7): (Nematoda Life Stage, in situ reporter) PMID:15338614; (Nematoda Life Stage, in situ reporter) PMID:22683808
- unc-79: (Nematoda Life Stage, in situ reporter) PMID:17350263
- nra-1: (Nematoda Life Stage, in situ reporter) PMID:15990870
- F10E7.5: (Nematoda Life Stage, in situ reporter) PMID:15338614
- ins-17: (Nematoda Life Stage, in situ reporter) PMID:23539137; (Nematoda Life Stage, in situ reporter) PMID:23132577
- stdh-1: (Nematoda Life Stage, in situ reporter) PMID:15338614
- pld-1: (Nematoda Life Stage, in situ reporter) PMID:15338614
- mir-34: (Nematoda Life Stage, in situ reporter) PMID:27905558
- acds-10: (Nematoda Life Stage, in situ reporter) PMID:15338614
- efn-4: (Nematoda Life Stage, in situ reporter) PMID:26903502; (Nematoda Life Stage, immunohistochemistry) PMID:12403719
- rsp-1: (Nematoda Life Stage, in situ reporter) PMID:15338614
- spv-1: (larva Ce, in situ reporter) PMID:26578656; (adult Ce, in situ reporter) PMID:26578656
- catp-6: (Nematoda Life Stage, expression assay) PMID:29547664; (Nematoda Life Stage, in situ reporter) PMID:24130856
- elt-3: (Nematoda Life Stage, in situ reporter) PMID:21177963
- sphk-1: (Nematoda Life Stage, in situ reporter) PMID:23223309
- rege-1: (Nematoda Life Stage, in situ reporter) PMID:15338614
- hpo-30: (Nematoda Life Stage, in situ reporter) PMID:23889932
- daf-6: (Nematoda Life Stage, in situ reporter) PMID:16480708
- cpx-1: (Nematoda Life Stage, in situ reporter) PMID:21215634
- sir-2.4: (adult Ce, in situ reporter) PMID:23028355; (L4 larva Ce, in situ reporter) PMID:23028355
- nphp-1: (Nematoda Life Stage, in situ reporter) PMID:22683808; (Nematoda Life Stage, in situ reporter) PMID:15338614
- arrd-15: (Nematoda Life Stage, in situ reporter) PMID:7581455
- egl-21: (Nematoda Life Stage, in situ reporter) PMID:12657671
- osm-5 (Intraflagellar transport protein 88 homolog): (Nematoda Life Stage, in situ reporter) PMID:22683808
- pacs-1: (Nematoda Life Stage, in situ reporter) PMID:16049479
- dop-2 (Dopamine receptor 2): (Nematoda Life Stage, in situ reporter) PMID:14568548
- ser-5: (Nematoda Life Stage, in situ reporter) PMID:15338614; (Nematoda Life Stage, in situ reporter) PMID:19193891
- glb-6: (Nematoda Life Stage, in situ reporter) PMID:11997343; (Nematoda Life Stage, in situ reporter) PMID:18844991
- T22D1.3: (Nematoda Life Stage, in situ reporter) PMID:15338614
- npp-19: (Nematoda Life Stage, in situ reporter) PMID:15338614
- atg-18: (Nematoda Life Stage, in situ reporter) PMID:15338614
- ifb-1: (Nematoda Life Stage, in situ reporter) PMID:11427699
- snt-4: (Nematoda Life Stage, in situ reporter) PMID:15338614
- che-2: (Nematoda Life Stage, in situ reporter) PMID:22683808
- rgs-9 (Regulator of G-protein signaling rgs-9): (Nematoda Life Stage, in situ reporter) PMID:15338614
- ceh-5: (Nematoda Life Stage, in situ reporter) PMID:17244357
- drr-2: (Nematoda Life Stage, in situ reporter) PMID:20456299
- unc-7 (Innexin;Innexin unc-7): (Nematoda Life Stage, immunohistochemistry) PMID:12064609; (Nematoda Life Stage, in situ reporter) PMID:26156999
- F53C11.5: (Nematoda Life Stage, in situ reporter) PMID:15338614
- ptl-1: (Nematoda Life Stage, in situ reporter) PMID:21611156; (Nematoda Life Stage, in situ reporter) PMID:15338614; 1 more
- nhr-44: (Nematoda Life Stage, in situ reporter) PMID:17244357
- cmk-1: (Nematoda Life Stage, in situ reporter) PMID:15338614
- eat-17: (Nematoda Life Stage, in situ reporter) PMID:15338614
- cct-2: (Nematoda Life Stage, in situ reporter) PMID:15338614
- ceh-48: (Nematoda Life Stage, in situ reporter) PMID:15338614
- egl-46: (Nematoda Life Stage, in situ reporter) PMID:11274062
- T27A8.2: (Nematoda Life Stage, in situ reporter) PMID:17244357; (Nematoda Life Stage, in situ reporter) PMID:15338614
- unc-32: (Nematoda Life Stage, in situ reporter) PMID:7581455
- smf-3: (Nematoda Life Stage, in situ reporter) PMID:19924247
- pdfr-1 (Calcitonin receptor-like protein 1): (Nematoda Life Stage, in situ reporter) PMID:15338614
- nhr-156: (Nematoda Life Stage, in situ reporter) PMID:17244357
- F56A8.3 (Disease resistance R13L4/SHOC-2-like LRR domain-containing protein;uncharacterized protein): (Nematoda Life Stage, in situ reporter) PMID:25874557
- npr-11: (Nematoda Life Stage, in situ reporter) PMID:32576621
- tax-4: (Nematoda Life Stage, in situ reporter) PMID:15338614
- F45F2.9: (Nematoda Life Stage, in situ reporter) PMID:15338614
- mir-35: (Nematoda Life Stage, in situ reporter) PMID:18981266
- ric-8: (Nematoda Life Stage, in situ reporter) PMID:15338614
- sahd-1: (Nematoda Life Stage, in situ reporter) PMID:15338614
- sknr-1: (Nematoda Life Stage, in situ reporter) PMID:15338614
- tbc-11 (Rab GTPase-activating protein tbc-11): (Nematoda Life Stage, in situ reporter) PMID:15338614
- acbp-6: (Nematoda Life Stage, in situ reporter) PMID:15338614
- ztf-18: (Nematoda Life Stage, in situ reporter) PMID:17244357
- rnf-113: (Nematoda Life Stage, in situ reporter) PMID:17244357; (Nematoda Life Stage, in situ reporter) PMID:21611156
- vps-32.1: (Nematoda Life Stage, in situ reporter) PMID:15338614
- pole-3: (Nematoda Life Stage, in situ reporter) PMID:17244357
- swsn-7: (Nematoda Life Stage, in situ reporter) PMID:15338614
- tpa-1: (Nematoda Life Stage, in situ reporter) PMID:15338614
- taf-5: (Nematoda Life Stage, in situ reporter) PMID:15338614
- frm-4: (Nematoda Life Stage, in situ reporter) PMID:15338614
- sre-43: (Nematoda Life Stage, in situ reporter) PMID:15338614
- rps-4 (Small ribosomal subunit protein eS4): (Nematoda Life Stage, in situ reporter) PMID:15338614
- twk-46: (Nematoda Life Stage, in situ reporter) PMID:15338614
- prmt-1: (Nematoda Life Stage, in situ reporter) PMID:21611156; (Nematoda Life Stage, in situ reporter) PMID:15338614
- attf-4: (Nematoda Life Stage, in situ reporter) PMID:23586691
- lhpp-1: (Nematoda Life Stage, in situ reporter) PMID:15338614
- let-502: (Nematoda Life Stage, in situ reporter) PMID:15338614
- coel-1: (Nematoda Life Stage, in situ reporter) PMID:24098140
- pry-1: (Nematoda Life Stage, in situ reporter) PMID:12023307
- unc-73: (Nematoda Life Stage, in situ reporter) PMID:15338614
- snt-3: (Nematoda Life Stage, in situ reporter) PMID:33570571
- srsx-30: (Nematoda Life Stage, in situ reporter) PMID:15338614
- denn-4: (Nematoda Life Stage, in situ reporter) PMID:15338614
- sre-4: (Nematoda Life Stage, in situ reporter) PMID:29293491; (Nematoda Life Stage, in situ reporter) PMID:15338614
- serp-1.1: (Nematoda Life Stage, in situ reporter) PMID:15338614
- atg-2: (Nematoda Life Stage, in situ reporter) PMID:15338614
- yop-1: (Nematoda Life Stage, in situ reporter) PMID:21611156; (Nematoda Life Stage, in situ reporter) PMID:15338614
- hsf-1: (Nematoda Life Stage, in situ reporter) PMID:22265419
- ZK792.7: (Nematoda Life Stage, in situ reporter) PMID:17848203
- R02E12.4: (Nematoda Life Stage, in situ reporter) PMID:15338614
- lin-41 (Protein lin-41): (Nematoda Life Stage, in situ reporter) PMID:23599497
- npr-21: (Nematoda Life Stage, in situ reporter) PMID:17244357
- F10A3.4 (CUB-like domain-containing protein): (Nematoda Life Stage, in situ reporter) PMID:17526726
- acr-5 (Acetylcholine receptor subunit alpha-type acr-5): (Nematoda Life Stage, in situ reporter) PMID:10557206
- del-4: (Nematoda Life Stage, in situ reporter) PMID:29301909
- nkcc-1: (Nematoda Life Stage, in situ reporter) PMID:25644702
- exoc-7: (Nematoda Life Stage, in situ reporter) PMID:22389680
- rpn-3: (Nematoda Life Stage, in situ reporter) PMID:15338614
- nhr-22 (Nuclear hormone receptor family member nhr-22): (Nematoda Life Stage, in situ reporter) PMID:15338614; (Nematoda Life Stage, in situ reporter) PMID:10545240
- ttm-5 (Putative sphingolipid delta(4)-desaturase/C4-monooxygenase): (Nematoda Life Stage, in situ reporter) PMID:15338614
- kdin-1: (Nematoda Life Stage, in situ reporter) PMID:15338614
- hmg-11: (Nematoda Life Stage, in situ reporter) PMID:15338614
- eif-3.H: (Nematoda Life Stage, in situ reporter) PMID:15338614
- dyf-5: (Nematoda Life Stage, in situ reporter) PMID:15338614; (Nematoda Life Stage, in situ reporter) PMID:22683808
- kcc-2: (Nematoda Life Stage, in situ reporter) PMID:19675228
- siah-1: (Nematoda Life Stage, in situ reporter) PMID:15338614
- sur-6: (Nematoda Life Stage, in situ reporter) PMID:15338614
- ddr-1: (Nematoda Life Stage, in situ reporter) PMID:23147028
- dop-5: (Nematoda Life Stage, in situ reporter) PMID:14568548
- ZK652.8: (Nematoda Life Stage, in situ reporter) PMID:15338614
- daf-8: (Nematoda Life Stage, in situ reporter) PMID:20081192
- osm-1 (Intraflagellar transport protein osm-1): (Nematoda Life Stage, in situ reporter) PMID:22683808; (Nematoda Life Stage, in situ reporter) PMID:15338614
- rpl-19: (Nematoda Life Stage, in situ reporter) PMID:15338614
- npr-28: (Nematoda Life Stage, in situ reporter) PMID:29120414
- rbc-1: (Nematoda Life Stage, in situ reporter) PMID:16480708
- R10F2.5: (Nematoda Life Stage, in situ reporter) PMID:15338614
- pad-1: (Nematoda Life Stage, in situ reporter) PMID:15338614
- srxa-6: (Nematoda Life Stage, in situ reporter) PMID:15338614
- nlg-1: (Nematoda Life Stage, in situ reporter) PMID:29323291
- exc-5: (Nematoda Life Stage, in situ reporter) PMID:11415987
- vrk-1: (Nematoda Life Stage, in situ reporter) PMID:15338614
- mir-61: (Nematoda Life Stage, in situ reporter) PMID:18981266
- plx-1: (Nematoda Life Stage, in situ reporter) PMID:11959816
- K05D4.9: (Nematoda Life Stage, in situ reporter) PMID:15338614
- pdl-1 (Phosphodiesterase delta-like protein): (Nematoda Life Stage, in situ reporter) PMID:25505325; (Nematoda Life Stage, in situ reporter) PMID:15338614
- dop-1: (Nematoda Life Stage, in situ reporter) PMID:15378064; (Nematoda Life Stage, in situ reporter) PMID:32468214
- ins-15: (Nematoda Life Stage, in situ reporter) PMID:23539137
- prel-1: (Nematoda Life Stage, in situ reporter) PMID:15338614
- let-92 (Serine/threonine-protein phosphatase 2A catalytic subunit): (Nematoda Life Stage, in situ reporter) PMID:15338614
- scrm-3: (Nematoda Life Stage, in situ reporter) PMID:15338614; (Nematoda Life Stage, in situ reporter) PMID:17612406
- unc-9: (Nematoda Life Stage, in situ reporter) PMID:17658257
- srz-13: (Nematoda Life Stage, in situ reporter) PMID:15338614
- nud-1: (Nematoda Life Stage, in situ reporter) PMID:22683808
- egl-18: (Nematoda Life Stage, in situ reporter) PMID:17244357
- aff-1: (Nematoda Life Stage, in situ reporter) PMID:17488621
- ins-32: (Nematoda Life Stage, in situ reporter) PMID:23539137
- pssy-1: (Nematoda Life Stage, in situ reporter) PMID:15338614
- let-418: (Nematoda Life Stage, in situ reporter) PMID:15338614
- mgl-2: (Nematoda Life Stage, in situ reporter) PMID:25869139; (Nematoda Life Stage, in situ reporter) PMID:17244357
- glb-29: (Nematoda Life Stage, in situ reporter) PMID:18844991
- glb-25: (Nematoda Life Stage, in situ reporter) PMID:18844991
- crim-1: (Nematoda Life Stage, in situ reporter) PMID:15338614
- mir-90: (Nematoda Life Stage, in situ reporter) PMID:18981266
- apa-2: (Nematoda Life Stage, in situ reporter) PMID:16049479
- amph-1: (Nematoda Life Stage, in situ reporter) PMID:19915558; (Nematoda Life Stage, in situ reporter) PMID:15338614
- hmg-1.1: (Nematoda Life Stage, in situ reporter) PMID:16777607
- nlp-9 (Neuropeptide-Like Protein): (Nematoda Life Stage, in situ reporter) PMID:10676452; (Nematoda Life Stage, in situ reporter) PMID:11717458
- let-363: (Nematoda Life Stage, in situ reporter) PMID:29515755
- oma-1: (Nematoda Life Stage, in situ reporter) PMID:17244357
- sra-11: (Nematoda Life Stage, in situ reporter) PMID:15338614
- pgp-15: (Nematoda Life Stage, in situ reporter) PMID:15522294
- Y38E10A.2: (Nematoda Life Stage, in situ reporter) PMID:15338614
- srg-13: (Nematoda Life Stage, in situ reporter) PMID:15338614
- dop-3: (Nematoda Life Stage, in situ reporter) PMID:32468214; (Nematoda Life Stage, in situ reporter) PMID:15378064
- ddb-1: (Nematoda Life Stage, in situ reporter) PMID:17145765
- cbpl-1: (Nematoda Life Stage, in situ reporter) PMID:21611156; (Nematoda Life Stage, in situ reporter) PMID:15338614
- C46E10.8 (C2H2-type domain-containing protein): (Nematoda Life Stage, in situ reporter) PMID:17244357
- tyra-3: (Nematoda Life Stage, in situ reporter) PMID:31462774; (Nematoda Life Stage, in situ reporter) PMID:18057198; 2 more
- unc-80: (Nematoda Life Stage, in situ reporter) PMID:35482723
- istr-1: (Nematoda Life Stage, in situ reporter) PMID:15338614
- atgl-1: (Nematoda Life Stage, in situ reporter) PMID:15338614; (Nematoda Life Stage, in situ reporter) PMID:33034119
- haly-1: (Nematoda Life Stage, in situ reporter) PMID:15338614
- nmt-1: (Nematoda Life Stage, in situ reporter) PMID:15338614
- lat-1: (Nematoda Life Stage, in situ reporter) PMID:15338614
- stau-1: (Nematoda Life Stage, in situ reporter) PMID:15338614
- ceh-57: (Nematoda Life Stage, in situ reporter) PMID:15338614
- ncs-4: (Nematoda Life Stage, in situ reporter) PMID:25653349
- srx-114: (Nematoda Life Stage, in situ reporter) PMID:15338614
- did-2: (Nematoda Life Stage, in situ reporter) PMID:16049479
- imph-1: (Nematoda Life Stage, in situ reporter) PMID:15338614
- nck-1: (Nematoda Life Stage, in situ reporter) PMID:21443870; (Nematoda Life Stage, in situ reporter) PMID:15338614
- dyf-7 (Protein dyf-7): (Nematoda Life Stage, in situ reporter) PMID:15338614
- mir-59: (Nematoda Life Stage, in situ reporter) PMID:18981266
- bec-1: (Nematoda Life Stage, in situ reporter) PMID:15338614
- rps-21: (Nematoda Life Stage, in situ reporter) PMID:15338614
- vha-15: (Nematoda Life Stage, in situ reporter) PMID:15338614
- nurf-1: (Nematoda Life Stage, in situ reporter) PMID:23586691
- rpl-12: (Nematoda Life Stage, in situ reporter) PMID:15338614
- plc-1: (Nematoda Life Stage, in situ reporter) PMID:23887678
- scav-3: (Nematoda Life Stage, in situ reporter) PMID:15338614
- npr-1: (Nematoda Life Stage, in situ reporter) PMID:19349961; (Nematoda Life Stage, in situ reporter) PMID:28143932
- glb-1 (Globin-like protein): (Nematoda Life Stage, in situ reporter) PMID:18844991
- soap-1: (Nematoda Life Stage, in situ reporter) PMID:15338614
- tbc-18: (Nematoda Life Stage, in situ reporter) PMID:15338614
- dhs-16: (Nematoda Life Stage, in situ reporter) PMID:22505847
- W02B3.4: (Nematoda Life Stage, in situ reporter) PMID:15338614
- flp-11: (Nematoda Life Stage, in situ reporter) PMID:28384151
- ins-1: (Nematoda Life Stage, in situ reporter) PMID:23539137; (Nematoda Life Stage, in situ reporter) PMID:11274053
- best-13: (Nematoda Life Stage, in situ reporter) PMID:15338614
- ppk-1: (Nematoda Life Stage, in situ reporter) PMID:15338614; (Nematoda Life Stage, in situ reporter) PMID:17475243
- srb-6: (Nematoda Life Stage, in situ reporter) PMID:15338614
- F10E9.11: (Nematoda Life Stage, in situ reporter) PMID:15338614
- mlc-3: (Nematoda Life Stage, in situ reporter) PMID:21611156
- glb-24: (Nematoda Life Stage, in situ reporter) PMID:18844991
- ceh-14: (Nematoda Life Stage, in situ reporter) PMID:17244357
- ceh-90: (Nematoda Life Stage, in situ reporter) PMID:17244357
- mir-56: (Nematoda Life Stage, in situ reporter) PMID:18981266
- syx-5: (Nematoda Life Stage, in situ reporter) PMID:15338614
- mks-1: (Nematoda Life Stage, in situ reporter) PMID:22683808
- nlp-10: (Nematoda Life Stage, in situ reporter) PMID:11717458
- ZK792.1: (Nematoda Life Stage, in situ reporter) PMID:15338614
- ins-5: (Nematoda Life Stage, in situ reporter) PMID:11274053; (Nematoda Life Stage, in situ reporter) PMID:23539137; 1 more
- hbl-1: (Nematoda Life Stage, in situ reporter) PMID:17244357
- somi-1: (Nematoda Life Stage, in situ reporter) PMID:21979920; (Nematoda Life Stage, immunohistochemistry) PMID:21979920
- ZK287.1: (Nematoda Life Stage, in situ reporter) PMID:15338614
- hex-2: (Nematoda Life Stage, in situ reporter) PMID:17636254
- pck-1: (Nematoda Life Stage, in situ reporter) PMID:32240955
- fasn-1: (Nematoda Life Stage, in situ reporter) PMID:21178429
- pde-2: (Nematoda Life Stage, in situ reporter) PMID:15338614
- lis-1 (Lissencephaly-1 homolog): (Nematoda Life Stage, in situ reporter) PMID:15338614
- F53B1.2: (Nematoda Life Stage, in situ reporter) PMID:15338614
- nhr-185: (Nematoda Life Stage, in situ reporter) PMID:15338614
- strt-10: (Nematoda Life Stage, in situ reporter) PMID:15338614
- depd-5: (Nematoda Life Stage, in situ reporter) PMID:15338614
- K03A1.4: (Nematoda Life Stage, in situ reporter) PMID:16480708
- glb-7: (Nematoda Life Stage, in situ reporter) PMID:18844991
- mkk-4: (Nematoda Life Stage, in situ reporter) PMID:15338614
- vps-8: (Nematoda Life Stage, in situ reporter) PMID:15338614
- lgc-37: (Nematoda Life Stage, in situ reporter) PMID:22087002
- vps-32.2: (Nematoda Life Stage, in situ reporter) PMID:15338614
- ttr-8: (Nematoda Life Stage, in situ reporter) PMID:15338614
- R11.3: (Nematoda Life Stage, in situ reporter) PMID:15338614
- adr-1: (Nematoda Life Stage, in situ reporter) PMID:32314960
- algn-5: (Nematoda Life Stage, in situ reporter) PMID:15338614
- ins-28: (Nematoda Life Stage, in situ reporter) PMID:23539137
- dao-3: (Nematoda Life Stage, in situ reporter) PMID:15338614
- nnt-1: (Nematoda Life Stage, in situ reporter) PMID:15338614
- ncx-7: (Nematoda Life Stage, in situ reporter) PMID:23893482

Structure: tail neuron
neuron with its cell body situated in the tail, posterior to rectum.
Identifier: WBbt:0006759
Parent terms: is a neuron; part of tail ganglion
Child terms with annotated genes: dorsal-rectal ganglion neuron (124); lumbar neuron (475)
